Organism: Bos taurus
Source: Gene Ontology annotations
Aspect: molecular function
Evidence codes: IBA biological aspect of ancestor; IEA electronic annotation

Genes annotated directly (1):
- OPRL1: enables, IEA; IBA

GO term: nociceptin receptor activity
Combining with the peptide nociceptin, and transmitting the signal across the membrane by activating an associated G-protein.
Identifier: GO:0001626
Synonyms: nociceptin/orphanin-FQ receptor activity; OFQ receptor activity; ORPH receptor; orphanin-FQ receptor activity
Parent terms: is a G protein-coupled opioid receptor activity; is a G protein-coupled peptide receptor activity
